Set: MP_GLOMERULUS_HEMORRHAGE
Species: Mus musculus
Database: MSigDB 2026.2.Mm, Mammalian Phenotype Ontology
Description: bleeding in the renal glomerulus
Exact source: MP:0011437

Members (5):
- Col4a3 (collagen, type IV, alpha 3)
- Pdgfrb (platelet derived growth factor receptor, beta polypeptide)
- Gpr4 (G protein-coupled receptor 4)
- Crim1 (cysteine rich transmembrane BMP regulator 1)
- Foxc2 (forkhead box C2)
